Organism: Mus musculus
Source: MSigDB 2026.2.Mm, Mammalian Phenotype Ontology

Members (15):
- Ids (iduronate 2-sulfatase)
- Gatad2b (GATA zinc finger domain containing 2B)
- Alkbh1 (alkB homolog 1, histone H2A dioxygenase)
- Tbx15 (T-box 15)
- Arid5b (AT-rich interaction domain 5B)
- Mmp2 (matrix metallopeptidase 2)
- Rai1 (retinoic acid induced 1)
- Tmem107 (transmembrane protein 107)
- Idua (iduronidase, alpha-L)
- Rreb1 (ras responsive element binding protein 1)
- Tiparp (TCDD-inducible poly(ADP-ribose) polymerase)
- Schip1 (schwannomin interacting protein 1)
- Ptpn11 (protein tyrosine phosphatase, non-receptor type 11)
- E2f4 (E2F transcription factor 4)
- Itgb1bp1 (integrin beta 1 binding protein 1)

Gene list: MP_BROAD_SNOUT
increased width of the anterior facial part of the face or muzzle containing the oral and nasal regions
Exact source: MP:0030189
